# UDP-glucose:glycoprotein glucosyltransferase activity

Organism: Xenopus tropicalis
Source: Gene Ontology annotations
Aspect: molecular function
Evidence codes: IBA biological aspect of ancestor; IEA electronic annotation

Catalysis of the addition of UDP-glucose on to asparagine-linked (N-linked) oligosaccharides of the form Man7-9GlcNAc2 on incorrectly folded glycoproteins.

Genes annotated directly (2):
- uggt2 (UDP-glucose glycoprotein glucosyltransferase 2): enables, IEA; IBA
- uggt1 (UDP-glucose glycoprotein glucosyltransferase 1): enables, IEA; IBA

Identifier: GO:0003980
Synonyms: UGGT activity
Parent terms: is a UDP-glucosyltransferase activity
